GO term: regulation of smoothened signaling pathway
Species: Mus musculus
Database: Gene Ontology annotations
Description: Any process that modulates the frequency, rate or extent of smoothened signaling.
Identifier: GO:0008589
Synonyms: regulation of hedgehog signaling pathway; regulation of hh signaling pathway; regulation of smoothened signalling pathway
Parent terms: is a regulation of signal transduction
Regulates: regulates smoothened signaling pathway
Child terms with annotated genes: negative regulation of smoothened signaling pathway (45); positive regulation of smoothened signaling pathway (62); regulation of smoothened signaling pathway involved in dorsal/ventral neural tube patterning (1)
Aspect: biological process
Evidence codes: IDA direct assay; IEA electronic annotation; IGI genetic interaction; IMP mutant phenotype; IPI physical interaction; ISO sequence orthology; ISS sequence or structural similarity

Genes annotated directly (29):
- Actrt1 (actin-related protein T1): involved in, ISS; IEA; ISO
- Arl6 (ADP-ribosylation factor-like 6): acts upstream of or within, IMP (occurs in fibroblast) PMID:22139371
- C2cd3 (C2 calcium-dependent domain containing 3): acts upstream of or within, IGI with Ptch1 PMID:19004860; IGI with Rab23 PMID:19004860; IMP PMID:19004860
- Cdk20 (cyclin dependent kinase 20): acts upstream of or within, IGI with Gli2 (part of dorsal/ventral neural tube patterning; occurs in neural tube) PMID:28817564; IGI with Gli3 (part of dorsal/ventral neural tube patterning; occurs in neural tube) PMID:28817564
- Cplane2 (ciliogenesis and planar polarity effector 2): acts upstream of or within, IMP (part of dorsal/ventral neural tube patterning) PMID:29038301
- Efcab7 (EF-hand calcium binding domain 7): involved in, IMP PMID:24582806
- Fbxl17 (F-box and leucine-rich repeat protein 17): involved in, ISS; IEA; ISO
- Fgf10 (fibroblast growth factor 10): acts upstream of or within, IMP PMID:15958512; IMP PMID:16618415
- Fgfr2 (fibroblast growth factor receptor 2): acts upstream of or within, IMP PMID:16618415
- Fuz (fuzzy planar cell polarity protein): acts upstream of or within, IMP (occurs in forelimb bud) PMID:19877275 | involved in, IMP PMID:19767740; IMP PMID:20962855; IMP PMID:21935430; IMP PMID:23806618
- Gas1 (growth arrest specific 1): involved in, IMP PMID:19478089
- Gli2 (GLI-Kruppel family member GLI2): acts upstream of or within, IGI with Cdk20 (part of dorsal/ventral neural tube patterning; occurs in neural tube) PMID:28817564
- Gli3 (GLI-Kruppel family member GLI3): acts upstream of or within, IGI with Cdk20 (part of dorsal/ventral neural tube patterning; occurs in neural tube) PMID:28817564
- Ift122 (intraflagellar transport 122): involved in, IEA
- Ift140 (intraflagellar transport 140): acts upstream of or within, IMP (regulates smoothened signaling pathway) PMID:24009529
- Ift172 (intraflagellar transport 172): acts upstream of or within, IMP (occurs in embryo) PMID:21653639
- Ift81 (intraflagellar transport 81): involved in, ISS; IEA; ISO
- Intu (inturned planar cell polarity protein): acts upstream of or within, IMP (occurs in embryo) PMID:25774014 | involved in, IMP PMID:20067783
- Iqce (IQ motif containing E): involved in, IMP PMID:24582806
- Mks1 (MKS transition zone complex subunit 1): acts upstream of or within, IMP (occurs in limb) PMID:21045211; IMP (part of dorsal/ventral neural tube patterning; occurs in neural tube) PMID:21045211; IMP (occurs in limb) PMID:23454480
- Rab23 (RAB23, member RAS oncogene family): acts upstream of or within, IGI with C2cd3 PMID:19004860 | involved in, IEA
- Rora (RAR-related orphan receptor alpha): involved in, IMP PMID:14687547
- Rpgrip1l (Rpgrip1-like): acts upstream of or within, IMP (regulates smoothened signaling pathway) PMID:17553904
- Tctn1 (tectonic family member 1): acts upstream of or within, IMP (regulates smoothened signaling pathway) PMID:16357211
- Ttbk2 (tau tubulin kinase 2): acts upstream of or within, IMP (occurs in embryo) PMID:23141541
- Ttc21b (tetratricopeptide repeat domain 21B): acts upstream of or within, IMP (occurs in future brain) PMID:19732765
- Tulp3 (TUB like protein 3): acts upstream of or within, IMP PMID:19286674
- Wdr11 (WD repeat domain 11): involved in, IDA PMID:29263200
- Zic1 (zinc finger protein of the cerebellum 1): involved in, IPI with Gli1 PMID:11238441

Further genes annotated to more specific terms (94):
Setd7, Shh, Dlg5, Prkacb, Mapk1, Evc, Grk2, Btrc, Pdcl, Fgfr3, Scube1, Skor2, Rfx4, Scube2, Serpine2, Ctnna1, Cdk1, Chsy1, Boc, Foxa2, Tedc2, Ubr5, Mosmo, Ihh, Ulk3,
Fgf9, Kctd11, Arrb2, Foxa1, Gpr37l1, Prkcd, Uchl5, Tmed2, Sfrp1, Sall3, Gpr161, Prrx2, Ptch1, Dyrk2, Gsk3b, Gli1, Cdon, Hhat, Herc4, Prrx1, Drc4, Stk36, Ccdc66, Prkaca, Megf8,
Wnt7b, Shox2, Rb1, Cibar1, Txndc15, Ncoa2, Runx2, Cd3e, Rab34, Glis2, Isl1, Mgrn1, Sall1, Rack1, Kctd1, Hhip, Wnt9a, Sufu, Dhh, Kctd21, Smo, Por, Smurf1, Ulk4, Tubd1,
Tmem216, Armc9, Kif7, Tedc1, Smurf2, Hsd11b2, Kif3a, Ift54, Vcp, Arrb1, Gorab, Dync2h1, Scube3, Ptch2, Kctd6, Ndst1, Cyp27a1, Ttc23, Gpc3
